TAP complex
Sus scrofa, Gene Ontology annotations

A heterodimer composed of the subunits TAP1 and TAP2 (transporter associated with antigen presentation). Functions in the transport of antigenic peptides from the cytosol to the lumen of the endoplasmic reticulum.

Identifier: GO:0042825
Synonyms: transporter associated with antigen presentation
Parent terms: is a membrane protein complex; is a endoplasmic reticulum protein-containing complex; part of MHC class I peptide loading complex
Aspect: cellular component
Evidence codes: IEA electronic annotation

Genes annotated directly (2):
- TAP2 (transporter 2, ATP binding cassette subfamily B member): part of, IEA
- TAP1 (transporter 1, ATP binding cassette subfamily B member): part of, IEA
